Organism: Homo sapiens
Source: miEAA, miRPathDB GO Biological process mature

microRNAs (1):
hsa-miR-26a-5p

microRNA set: planar cell polarity pathway involved in heart morphogenesis
